osteoclast
Danio rerio, Alliance of Genome Resources curated wild-type expression

A specialized phagocytic cell associated with the absorption and removal of the mineralized matrix of bone tissue, which typically differentiates from monocytes.

Identifier: ZFA:0009047
Parent terms: is a anatomical entity; is a cell
Aspect: zebrafish anatomy

Genes expressed here (6):
- atp6v1h (ATPase H+ transporting V1 subunit H): (Hatching:Pec-fin, RNA in situ) PMID:28158191
- csf1ra (colony stimulating factor 1 receptor, a): (Adult, RT-PCR) PMID:31932352
- csf1rb (colony stimulating factor 1 receptor, b): (Adult, RT-PCR) PMID:31932352
- fgfr3 (fibroblast growth factor receptor 3): (Adult, RNA in situ) PMID:29630949
- tnfrsf1b (tumor necrosis factor receptor superfamily, member 1B): (Larval:Day 5, RNA in situ) PMID:28158191; (Hatching:Pec-fin, RNA in situ) PMID:28158191
- ctsk (cathepsin K): (Adult, RT-PCR) PMID:31932352
